GO term: macropinocytosis
Species: Gallus gallus
Database: Gene Ontology annotations
Description: An endocytosis process that results in the uptake of liquid material by cells from their external environment by the 'ruffling' of the cell membrane to form heterogeneously sized intracellular vesicles called macropinosomes, which can be up to 5 micrometers in size.
Identifier: GO:0044351
Parent terms: is a pinocytosis
Aspect: biological process
Evidence codes: IEA electronic annotation

Genes annotated directly: involved in, IEA (5):
SNX33, DOCK2, MAPKAPK3, CARMIL1, MAPKAPK2
